Organism: Schizosaccharomyces pombe
Source: Gene Ontology annotations
Aspect: biological process
Evidence codes: IBA biological aspect of ancestor; IDA direct assay

Genes annotated directly (1):
- aps1 (diadenosine 5',5'''-p1,p6-hexaphosphate hydrolase Aps1): involved in, IDA PMID:10090752; IBA

GO term: diadenosine hexaphosphate catabolic process
The chemical reactions and pathways resulting in the breakdown of diadenosine hexaphosphate.
Identifier: GO:1901909
Synonyms: diadenosine hexaphosphate catabolism; diadenosyl hexaphosphate breakdown; diadenosyl hexaphosphate catabolic process; diadenosyl hexaphosphate catabolism; diadenosyl hexaphosphate degradation
Parent terms: is a diadenosine polyphosphate catabolic process
